Organism: Homo sapiens
Source: DisGeNET, all sources
Class: Disease or Syndrome

Score 0.1 to 0.3 (4):
DICER1 KEAP1 ALMS1 SASH1

Score below 0.1, mostly text-mined (47):
TSHR, TG, RET, CALCA, F9, TAS2R38, PTCH1, CCDC6, NKX2-1, TPO, HT, ALB, CLTC, CLDN7, CYP24A1, FOXE1, GNAS, HLA-C, ID1, IGF1, IGFBP3, CXCL8, IL13, IL15, IL16,
CXCL10, KRT19, LGALS3, MMP9, CCL4, CCL5, SEL1L, SLC4A1, TRIM24, CLDN1, CCL4L2, FLVCR1, CD274, SOST, TCO, DGCR8, CPAP, PDCD1LG2, CCL4L1, MIR222, KLLN, LINC01672

Disease: Multinodular goiter
UMLS: C0342208
